microRNA set: C130036L24Rik
Species: Mus musculus
Database: miEAA, NPInter mature

microRNAs (41):
mmu-miR-1192, mmu-miR-344e-3p, mmu-miR-489-3p, mmu-miR-370-3p, mmu-miR-5127, mmu-miR-299a-5p, mmu-miR-6386, mmu-miR-1193-3p, mmu-miR-144-3p, mmu-miR-320-3p, mmu-miR-376b-3p, mmu-miR-290a-5p, mmu-miR-452-3p, mmu-miR-6410, mmu-miR-410-3p, mmu-miR-532-5p, mmu-miR-326-3p, mmu-miR-802-5p, mmu-miR-7a-5p, mmu-miR-139-5p, mmu-miR-1907, mmu-miR-195a-5p, mmu-miR-582-5p, mmu-miR-338-3p, mmu-miR-448-3p,
mmu-miR-425-5p, mmu-miR-299b-3p, mmu-miR-433-3p, mmu-miR-495-3p, mmu-miR-365-3p, mmu-miR-330-5p, mmu-miR-874-3p, mmu-miR-344d-3p, mmu-miR-292a-5p, mmu-miR-153-3p, mmu-miR-7239-3p, mmu-miR-6339, mmu-miR-293-5p, mmu-miR-7003-5p, mmu-miR-760-3p, mmu-miR-340-5p
